Gene set: TG(15:0/20:3n6/24:1(15Z))
Species: Homo sapiens
Database: Harmonizome dataset HMDB Metabolites of Enzymes
Link: http://www.hmdb.ca/metabolites/HMDB43495
Set type: metabolite
Association: protein-metabolite associations by manual literature curation
Measurement: association by literature curation

Genes (34):
SLC27A1, CETP, MOGAT2, CEL, PNLIP, APOB, LIPF, LIPC, PNPLA3, CPT1B, LIPE, PNPLA4, MGLL, PNLIPRP2, MOGAT3, LPL, APOA1, PNLIPRP1, MOGAT1, DGAT1, PLB1, LIPG, CPT1A, APOE, CES1,
LIPA, APOA4, P4HB, APOA5, APOC3, DGAT2, CD36, CPT2, MTTP
